euchromatin
Saccharomyces cerevisiae S288C, Gene Ontology annotations

A dispersed and relatively uncompacted form of chromatin that is in a transcription-competent conformation.

Identifier: GO:0000791
Synonyms: transcriptionally active chromatin
Parent terms: is a chromatin
Aspect: cellular component
Evidence codes: IDA direct assay; IEA electronic annotation

Genes annotated directly (9):
- RTG2 (Rtg2p): located in, IDA PMID:12446794
- THP3 (Thp3p): located in, IDA PMID:21149575
- RTF1 (RNA polymerase-associated protein): located in, IDA PMID:12682017
- YJR084W (uncharacterized protein): located in, IDA PMID:21149575
- CDC73 (Cdc73p): located in, IDA PMID:11983171
- CTR9 (Ctr9p): located in, IDA PMID:15531585
- SPT6 (chromatin-remodeling histone chaperone SPT6): located in, IDA PMID:15531585
- HTZ1 (histone H2AZ): located in, IDA PMID:19834540; IEA
- PAF1 (Paf1p): located in, IDA PMID:11983171
